Gene set: establishment of mitotic spindle localization (GO:0040001)
Species: Caenorhabditis elegans
Database: WormEnrichr library GO Biological Process 2018
Set type: genes annotated to a Gene Ontology biological process

Genes (59):
- atx-2 (Ataxin-2 homolog;Sm domain-containing protein)
- bar-1 (Beta-catenin/armadillo-related protein 1)
- cdc-42 (Cell division control protein 42 homolog)
- ced-1 (Cell death abnormality protein 1)
- ced-10 (Ras-related protein ced-10)
- ced-12 (Cell death abnormality protein 12)
- ced-5 (Dedicator of cytokinesis protein 1)
- ced-6 (Cell death protein 6)
- ced-7 (ABC transporter ced-7;ABC transporter domain-containing protein)
- cls-1 (Protein CLASP-1)
- cls-2 (Protein CLASP-2;TOG domain-containing protein)
- cls-3 (Protein CLASP-3)
- csn-3 (COP9 signalosome complex subunit 3)
- dcn-1 (Defective in cullin neddylation protein 1)
- dnc-1 (Dynactin subunit 1;Dynein associated protein domain-containing protein)
- dnc-2 (putative dynactin subunit 2)
- dsh-2 (DiSHevelled related)
- egl-20 (Protein Wnt)
- gad-1 (Gastrulation defective protein 1)
- gpa-16 (Guanine nucleotide-binding protein alpha-16 subunit)
- gpb-1 (Guanine nucleotide-binding protein subunit beta-1;WD_REPEATS_REGION domain-containing protein)
- gsk-3 (Glycogen synthase kinase-3)
- hmp-2 (Armadillo/beta-catenin-like repeat protein;Beta-catenin-like protein hmp-2)
- hmr-1 (Cadherin-related hmr-1)
- let-711 (CCR4-NOT transcription complex subunit let-711)
- let-99 (Protein let-99)
- lin-5 (Spindle apparatus protein lin-5)
- lis-1 (Lissencephaly-1 homolog)
- mes-1 (Protein mes-1)
- mig-14 (Protein wntless homolog)
- mig-5 (Segment polarity protein dishevelled homolog mig-5)
- mls-2 (Homeobox protein mls-2)
- mom-2 (Protein mom-2)
- mom-5 (Protein mom-5)
- npp-1 (Nucleoporin Nup54 alpha-helical domain-containing protein)
- npp-11 (Nsp1_C domain-containing protein)
- npp-13 (Nuclear pore protein)
- npp-3 (Nuclear Pore complex Protein)
- npp-4 (Nucleoporin p58/p45)
- nud-2 (Protein nud-2)
- ooc-3 (Chloride channel CLIC-like protein 1)
- pab-1 (Polyadenylate-binding protein)
- par-2 (RING-type domain-containing protein)
- par-3 (PDZ domain-containing protein;Partitioning defective protein 3)
- par-5 (14-3-3 domain-containing protein;14-3-3-like protein 1)
- par-6 (Partitioning defective protein 6)
- pph-6 (Serine/threonine-protein phosphatase 6 catalytic subunit)
- saps-1 (Serine/threonine-protein phosphatase 6 regulatory subunit)
- sax-7 (Fibronectin type-III domain-containing protein;Neuroglian)
- skr-2 (Skp1-related protein)
- src-1 (Tyrosine protein-kinase src-1)
- tba-1 (Tubulin alpha chain)
- tba-2 (Tubulin alpha-2 chain)
- tba-6 (Tubulin alpha chain)
- tba-9 (Tubulin alpha chain)
- wrm-1 (Armadillo repeat-containing protein wrm-1)
- Y19D2B.1 (Tubulin_C domain-containing protein)
- ZK1127.4 (Protein BCCIP homolog)
- zyg-8 (Serine/threonine-protein kinase zyg-8)
